# glycine receptor clustering

Organism: Caenorhabditis elegans
Source: Gene Ontology annotations
Aspect: biological process
Evidence codes: IBA biological aspect of ancestor

The receptor clustering process in which glycine receptors are localized to distinct domains in the cell membrane.

Genes annotated directly (2):
- moc-1 (MoaB/Mog domain-containing protein): involved in, IBA
- lin-46 (MoeA N-terminal and linker domain-containing protein): involved in, IBA

Identifier: GO:0072579
Parent terms: is a neurotransmitter-gated ion channel clustering; part of postsynaptic membrane organization
